CDK18 (Homo sapiens): relations recorded in curated interaction databases

CDK18 interacts with ACAA2 (IntAct/BioGRID) [PMID 32707033]; ACKR2 (BioGRID) [PMID 28514442, 33961781]; AK8 (IntAct/BioGRID) [PMID 32296183]; APP (BioGRID) [PMID 21832049]; BAG6 (IntAct/BioGRID) [PMID 23602568, 26496610]; BLZF1 (IntAct/BioGRID) [PMID 32296183]; CA4 (BioGRID) [PMID 28514442, 33961781]; CBY1 (IntAct/BioGRID) [PMID 27173435]; CBY2 (IntAct/BioGRID) [PMID 32296183]; CCDC102B (IntAct/BioGRID) [PMID 25416956]; CCDC125 (IntAct/BioGRID) [PMID 32296183]; CCDC85B (IntAct/BioGRID/HPRD) [PMID 16189514]; CCDC88B (IntAct/BioGRID) [PMID 32296183]; CCND3 (IntAct/BioGRID) [PMID 32296183]; CCNDBP1 (IntAct/BioGRID) [PMID 25416956]; CCNK (IntAct/BioGRID) [PMID 16189514, 32296183]; CCT2 (IntAct/BioGRID) [PMID 32707033]; CCT3 (IntAct/BioGRID) [PMID 32707033]; CCT4 (IntAct/BioGRID) [PMID 32707033]; CCT5 (IntAct/BioGRID) [PMID 32707033]; CCT6A (IntAct/BioGRID) [PMID 32707033]; CCT7 (IntAct/BioGRID) [PMID 32707033]; CCT8 (IntAct/BioGRID) [PMID 32707033]; CDC37 (BioGRID) [PMID 26186194]; CDK1 (IntAct/BioGRID) [PMID 32707033].
CDK18 interacts with CDK15 (BioGRID) [PMID 26186194, 28514442, 33961781]; CDK16 (BioGRID) [PMID 26186194, 28514442, 33961781]; CDK17 (BioGRID) [PMID 33961781]; CDK5 (IntAct/BioGRID) [PMID 23455922]; CDKN1A (BioGRID) [PMID 33961781]; CDR2 (IntAct) [PMID 32296183]; CEP76 (IntAct/BioGRID) [PMID 32296183]; CHTOP (IntAct/BioGRID) [PMID 32707033]; COL1A1 (IntAct/BioGRID) [PMID 32707033]; COL1A2 (IntAct/BioGRID) [PMID 32707033]; CTSB (BioGRID) [PMID 23602568]; DNLZ (BioGRID) [PMID 26186194, 28514442, 33961781]; DPF2 (BioGRID) [PMID 28533407]; DUSP7 (BioGRID) [PMID 26186194, 28514442, 33961781]; DYRK1A (BioGRID) [PMID 30773093]; EEF2 (IntAct/BioGRID) [PMID 23602568]; EIF3I (IntAct/BioGRID) [PMID 23602568]; ENG (IntAct/BioGRID) [PMID 31540324]; EYA2 (IntAct/BioGRID) [PMID 32296183]; FAAP100 (IntAct/BioGRID) [PMID 26496610]; FCHSD2 (IntAct) [PMID 32296183]; FGR (BioGRID) [PMID 26186194, 28514442]; FKBP5 (BioGRID) [PMID 26186194, 28514442, 33961781]; FSD2 (IntAct/BioGRID) [PMID 32296183]; FUBP3 (IntAct/BioGRID) [PMID 26496610].
CDK18 interacts with FXR1 (IntAct/BioGRID) [PMID 26496610, 32296183]; GNB4 (IntAct/BioGRID) [PMID 23602568]; GOLGA2 (IntAct/BioGRID) [PMID 25416956, 32296183]; GOLGA6L9 (IntAct/BioGRID) [PMID 32296183]; GORASP2 (IntAct/BioGRID) [PMID 32296183]; HAP1 (IntAct/BioGRID) [PMID 32296183]; HEXIM1 (BioGRID) [PMID 29845934]; HMBOX1 (IntAct/BioGRID) [PMID 32296183]; HNRNPUL2 (IntAct/BioGRID) [PMID 32707033]; HOMER3 (IntAct/BioGRID) [PMID 32296183]; HOOK2 (IntAct/BioGRID) [PMID 32296183]; HSP90AA1 (BioGRID) [PMID 22939624, 26186194, 28514442, 33961781]; HSP90AA5P (BioGRID) [PMID 26186194, 28514442, 33961781]; HSP90AB1 (IntAct/BioGRID) [PMID 22939624, 26186194, 28514442]; IKZF3 (IntAct) [PMID 32296183]; INCA1 (IntAct/BioGRID) [PMID 32296183]; KANK2 (IntAct) [PMID 32296183]; KATNAL1 (IntAct) [PMID 26929214]; KIFC3 (IntAct/BioGRID) [PMID 25416956]; KRT15 (IntAct/BioGRID) [PMID 32296183]; KRT16 (IntAct/BioGRID) [PMID 32296183]; KRT31 (IntAct/BioGRID) [PMID 25416956, 32296183]; KRT34 (IntAct/BioGRID) [PMID 32296183]; KRT40 (IntAct/BioGRID) [PMID 25416956]; KRT75 (IntAct/BioGRID) [PMID 32296183].
CDK18 interacts with KRT86 (IntAct/BioGRID) [PMID 32296183]; LARP4B (IntAct/BioGRID) [PMID 23602568]; LARP7 (BioGRID) [PMID 29845934]; LZTS2 (IntAct/BioGRID) [PMID 25416956]; MAD1L1 (IntAct/BioGRID) [PMID 32296183]; MAGED2 (IntAct/BioGRID) [PMID 23602568]; MASTL (IntAct/BioGRID) [PMID 26496610]; MID2 (IntAct/BioGRID) [PMID 32296183]; MIPOL1 (IntAct/BioGRID) [PMID 25416956]; MTA2 (BioGRID) [PMID 26186194, 28514442, 33961781]; MTR (IntAct/BioGRID) [PMID 23602568]; MTUS2 (IntAct/BioGRID) [PMID 25416956, 32296183]; NSRP1 (IntAct/BioGRID) [PMID 23602568]; NTPCR (IntAct) [PMID 23602568]; NUTM1 (BioGRID) [PMID 32296183]; P3H1 (IntAct/BioGRID) [PMID 26496610]; PIBF1 (BioGRID) [PMID 32296183]; PNMA1 (IntAct/BioGRID) [PMID 25416956]; PPFIA1 (IntAct/BioGRID) [PMID 32296183]; PPP2CB (IntAct/BioGRID) [PMID 23602568]; PPP5C (IntAct/BioGRID) [PMID 23602568]; PRKACA (BioGRID) [PMID 33957083]; RAB3IP (IntAct/BioGRID) [PMID 27173435]; RABEP1 (IntAct/BioGRID) [PMID 32296183]; RALY (IntAct/BioGRID) [PMID 32707033].
CDK18 interacts with RBM4 (IntAct/BioGRID) [PMID 26496610]; REL (IntAct/BioGRID) [PMID 32296183]; RPL37A (IntAct/BioGRID) [PMID 26496610]; S100B (BioGRID) [PMID 33961781]; SEC23A (IntAct/HPRD) [PMID 16091426]; SEC24D (IntAct) [PMID 16091426]; SFN (IntAct) [PMID 36931259]; SFXN2 (BioGRID) [PMID 26186194, 28514442, 33961781]; STUB1 (IntAct/BioGRID) [PMID 23602568]; TCP1 (IntAct/BioGRID) [PMID 32707033]; TRAF1 (IntAct/BioGRID) [PMID 32296183]; TRAF2 (IntAct/BioGRID) [PMID 32296183]; TRIM27 (IntAct/BioGRID) [PMID 25416956]; TRIM50 (IntAct/BioGRID) [PMID 32296183]; TRIM54 (IntAct/BioGRID) [PMID 25416956]; TRIM67 (BioGRID) [PMID 36215168]; TRPS1 (IntAct/BioGRID) [PMID 26496610]; TSGA10 (IntAct/BioGRID) [PMID 25416956]; TTC23 (IntAct/BioGRID) [PMID 32296183]; TTC29 (BioGRID) [PMID 26186194, 28514442, 33961781]; UBL4A (IntAct/BioGRID) [PMID 23602568, 26496610]; VPS28 (IntAct/BioGRID) [PMID 32296183]; VPS52 (IntAct/BioGRID) [PMID 32296183]; WARS2 (HPRD) [PMID 16189514]; YWHAB (IntAct/BioGRID) [PMID 24255178, 33961781, 35271311, 36931259].
CDK18 interacts with YWHAE (IntAct/BioGRID) [PMID 17979178, 35271311, 36931259]; YWHAG (IntAct/BioGRID) [PMID 33961781, 35271311, 36931259]; YWHAH (IntAct/BioGRID) [PMID 17979178, 33961781, 36931259]; YWHAQ (IntAct/BioGRID) [PMID 15161933, 23444366, 33961781, 36931259]; YWHAZ (IntAct/BioGRID) [PMID 15161933, 33961781, 35271311, 36931259]; ZNF426 (IntAct/BioGRID) [PMID 32296183]; ZNF438 (IntAct/BioGRID) [PMID 32296183]; ZNF774 (IntAct/BioGRID) [PMID 32296183]; ZRANB1 (IntAct/BioGRID) [PMID 32296183].